Organism: Rattus norvegicus
Source: Gene Ontology annotations
Aspect: biological process
Evidence codes: IBA biological aspect of ancestor; IDA direct assay; IEA electronic annotation; IMP mutant phenotype; ISO sequence orthology; ISS sequence or structural similarity

Genes annotated directly (29):
- Nploc4 (NPL4 homolog, ubiquitin recognition factor): involved in, IDA PMID:10811609
- Arl1 (ARF like GTPase 1): involved in, IMP PMID:11792819
- Tmed10 (transmembrane p24 trafficking protein 10): involved in, IMP PMID:9914165; IBA; ISO
- Golga5 (golgin A5): involved in, IDA PMID:12656988; IEA; ISS; IBA; 1 more
- Stx17 (syntaxin 17): involved in, ISS; IEA; ISO
- Tbc1d20 (TBC1 domain family, member 20): acts upstream of or within, ISO | involved in, ISO
- Rab8a (RAB8A, member RAS oncogene family): involved in, ISS; IEA; ISO
- Cit (citron rho-interacting serine/threonine kinase): involved in, IMP PMID:14595335
- Lysmd3 (LysM domain containing 3): involved in, ISS; IBA; IEA; ISO
- Gak (cyclin G associated kinase): acts upstream of or within, ISO | involved in, ISO
- Fbxw8 (F-box and WD repeat domain containing 8): involved in, IMP (occurs in cerebellar granule cell; occurs in cerebral cortex neuron; occurs in hippocampal neuron) PMID:21572988; ISO
- Cog2: involved in, IEA; IBA; ISO
- Cdc42 (cell division cycle 42): involved in, IMP PMID:20525016
- Hace1 (HECT domain and ankyrin repeat containing, E3 ubiquitin protein ligase 1): involved in, ISS; IBA; IEA; ISO
- Cul7 (cullin 7): involved in, IMP (occurs in cerebellar granule cell) PMID:21572988
- Obsl1 (obscurin like cytoskeletal adaptor 1): involved in, IMP (occurs in cerebellar granule cell) PMID:21572988; IEA; ISO
- Vps51 (VPS51 subunit of GARP complex): involved in, IBA; IEA
- Optn (optineurin): involved in, IMP PMID:15837803; IMP PMID:21896272; ISO
- Lrrk2 (leucine-rich repeat kinase 2): acts upstream of or within, ISO | involved in, IBA; IEA; ISO
- Nsfl1c (NSFL1 cofactor): involved in, IDA PMID:12146947
- Gorasp1: acts upstream of or within, ISO | involved in, IDA PMID:12839990; IMP (occurs in cerebellar granule cell) PMID:21572988; IBA; IEA
- Blzf1 (basic leucine zipper nuclear factor 1): acts upstream of or within, ISO | involved in, IEA; IBA
- Cltc (clathrin heavy chain): involved in, IMP PMID:17065556
- Gorasp2: acts upstream of or within, ISO | involved in, IDA PMID:10487747; IBA; IEA
- Prkd1 (protein kinase D1): involved in, ISS; IEA; ISO
- Rab29 (RAB29, member RAS oncogene family): acts upstream of or within, ISO | involved in, ISS; IEA; ISO
- Vcpip1 (valosin containing protein interacting protein 1): involved in, IMP PMID:12473691
- Arfgef1 (ARF guanine nucleotide exchange factor 1): involved in, ISS; IBA; IEA; ISO
- Tjap1 (tight junction associated protein 1): acts upstream of or within, ISO | involved in, IBA

Genes annotated directly: involved in, IBA; ISO (4):
- Acbd3 (acyl-CoA binding domain containing 3)
- Cog4
- Cog6
- Cog7

Genes annotated directly: involved in, IBA (17):
Atp8b1, Atp8b2, Atp8b3, Atp8b4, Gbf1, Golga2, Hid1, Huwe1, Pi4k2a, Pi4k2b, Tmed1, Tmed11, Tmed3, Tmed4, Tmed6, Tmed7, Vmp1

Genes annotated directly: involved in, ISO (18):
- Arhgef7 (Rho guanine nucleotide exchange factor 7)
- Bag5 (BAG cochaperone 5)
- Clasp1 (cytoplasmic linker associated protein 1)
- Cog3
- Cog5
- Cog8
- Csnk1a1 (casein kinase 1, alpha 1)
- Dync2h1 (dynein cytoplasmic 2 heavy chain 1)
- Fam174b (family with sequence similarity 174, member B)
- Htt (huntingtin)
- Lman1 (lectin, mannose-binding, 1)
- Myo18a (myosin XVIIIa)
- Rab30 (RAB30, member RAS oncogene family)
- Rab6b (RAB6B, member RAS oncogene family)
- Surf4 (surfeit 4)
- Syne1 (spectrin repeat containing nuclear envelope protein 1)
- Trappc11 (trafficking protein particle complex subunit 11)
- Usp6nl (USP6 N-terminal like)

Genes annotated directly: involved in, IEA; ISO (7):
Cog1, Garin4, Rab2b, Trappc12, Trappc8, Vps13b, Zw10

Genes annotated directly: acts upstream of or within, ISO (16):
Ap5z1, Bhlha15, Caln1, Coro7, Csnk1d, Hikeshi, Hook1, Kifc3, Naglu, Ptk2b, Slc39a13, Sptbn5, Trip11, Uso1, Yipf5, Yipf7

Genes annotated directly: involved in, IBA; IEA; ISO (4):
Arhgap21, Atp8b5, Plekhm2, Tmed9

Genes annotated directly: involved in, ISS; IBA; ISO (4):
- Dym (dymeclin)
- Golph3
- Golph3l
- Tmed2 (transmembrane p24 trafficking protein 2)

Genes annotated directly: involved in, ISS; ISO (5):
Rab2a, Clasp2, Rab1a, Rab43, Rab1b

Further genes annotated to more specific terms (19):
- Vrk1 (VRK serine/threonine kinase 1)
- Yipf4 (Yip1 domain family, member 4)
- Vamp7 (vesicle-associated membrane protein 7)
- Tmed5 (transmembrane p24 trafficking protein 5)
- Gcc2 (GRIP and coiled-coil domain containing 2)
- Prmt5 (protein arginine methyltransferase 5)
- Map2k1 (mitogen activated protein kinase kinase 1)
- Cdk1 (cyclin-dependent kinase 1)
- Sec22b (SEC22 homolog B, vesicle trafficking protein)
- Pdcd10 (programmed cell death 10)
- Stk25 (serine/threonine kinase 25)
- Vti1a (vesicle transport through interaction with t-SNAREs 1A)
- Vamp4 (vesicle-associated membrane protein 4)
- Vti1b (vesicle transport through interaction with t-SNAREs 1B)
- Stx5 (syntaxin 5)
- Plk3 (polo-like kinase 3)
- Bet1
- Ywhaz (tyrosine 3-monooxygenase/tryptophan 5-monooxygenase activation protein, zeta)
- Fhdc1 (FH2 domain containing 1)

GO term: Golgi organization
A process that is carried out at the cellular level which results in the assembly, arrangement of constituent parts, or disassembly of the Golgi apparatus.
Identifier: GO:0007030
Synonyms: Golgi apparatus organization; Golgi organisation
Parent terms: is a organelle organization; part of endomembrane system organization
Child terms with annotated genes: vesicle fusion with Golgi apparatus (10); Golgi inheritance (11); Golgi ribbon formation (11); Golgi disassembly (5); Golgi reassembly (5)
